Organism: Homo sapiens
Source: DisGeNET, curated associations
Class: Congenital Abnormality

Associated genes (5):
- KRT1 (keratin 1): score 1.00; CTD, GENOMICS_ENGLAND, ORPHANET, UNIPROT; 15 papers
- KRT10 (keratin 10): score 0.80; CTD, GENOMICS_ENGLAND, ORPHANET, UNIPROT; 10 papers
- ERCC2 (ERCC excision repair 2, TFIIH core complex helicase subunit): score 0.30; CTD; 1 papers
- GJB3 (gap junction protein beta 3): score 0.30; CTD; 1 papers
- GJB4 (gap junction protein beta 4): score 0.30; CTD; 1 papers

Disease: Hyperkeratosis, Epidermolytic
UMLS: C0079153
